Cornelia de Lange syndrome
Mus musculus, Alliance of Genome Resources disease annotations

A syndrome that is characterized by slow growth before and after birth, intellectual disability that is usually severe to profound, skeletal abnormalities involving the arms and hands, and distinctive facial features.

Identifier: DOID:11725
Synonyms: BDLS; Brachmann De Lange syndrome; CDL; CDLS; de Lange's syndrome; de Lange syndrome
Parent terms: is a monogenic disease; is a chromosomal disease; is a intellectual disability; is a syndrome; is a Multiple Abnormalities
Child terms with annotated genes: Cornelia de Lange syndrome 6 (1); Cornelia de Lange syndrome 1 (1); Cornelia de Lange syndrome 2 (2); Cornelia de Lange syndrome 3 (1); Cornelia de Lange syndrome 4 (2); Cornelia de Lange syndrome 5 (1)
Evidence codes: IEA electronic annotation; TAS traceable author statement

Associated genes (8):
- Hdac8 (histone deacetylase 8): implicated via orthology, IEA based on hdac8 (Dre)
- Mau2 (MAU2 sister chromatid cohesion factor): implicated via orthology, IEA based on MAU2 (Hsa)
- Nipbl (NIPBL cohesin loading factor): implicated via orthology, IEA based on NIPBL (Hsa); IEA based on NIPBL (Hsa), Nipped-B (Dme), nipblb (Dre)
- Pds5a (PDS5 cohesin associated factor A): implicated, TAS (Pds5a<Gt(RRM243)Byg>) PMID:19412548
- Rad21 (RAD21 cohesin complex component): implicated via orthology, IEA based on MCD1 (Sce), rad21a (Dre)
- Rad21l (RAD21-like (S. pombe)): implicated via orthology, IEA based on MCD1 (Sce)
- Smc1a (structural maintenance of chromosomes 1A): implicated via orthology, IEA based on smc1al (Dre)
- Smc3 (structural maintenance of chromosomes 3): implicated via orthology, IEA based on smc3 (Dre)

Further genes annotated to more specific terms (2):
Brd4 Smc1b
